# circadian regulation of gene expression

Organism: Sus scrofa
Source: Gene Ontology annotations
Aspect: biological process
Evidence codes: IBA biological aspect of ancestor; IEA electronic annotation; ISS sequence or structural similarity

Any process that modulates the frequency, rate or extent of gene expression such that an expression pattern recurs with a regularity of approximately 24 hours.

Genes annotated directly (10):
- CIART (circadian associated repressor of transcription): involved in, IEA; IBA
- CLOCK (clock circadian regulator): involved in, IEA; IBA
- ID2 (inhibitor of DNA binding 2): involved in, ISS; IEA
- NPAS2 (neuronal PAS domain protein 2): involved in, IEA; IBA
- NR0B2 (nuclear receptor subfamily 0 group B member 2): involved in, IBA
- OGT (O-linked N-acetylglucosamine (GlcNAc) transferase): involved in, IEA; ISS
- PER2 (period circadian regulator 2): involved in, IBA
- PER3 (period circadian regulator 3): involved in, IBA
- PPARGC1A (PPARG coactivator 1 alpha): involved in, ISS; IEA
- PPP1CB (protein phosphatase 1 catalytic subunit beta): involved in, ISS; IBA

Genes annotated directly: involved in, IEA (19):
ATF4 BMAL2 EGR1 HDAC3 KMT2A LGR4 LOC102165761 MC3R MYBBP1A MYCBP2 NCOA2 NGFR NOCT NR1D1 PML PPARA PPP1CC RELB USP2

Genes annotated directly: involved in, IBA; IEA (7):
- BHLHE40 (basic helix-loop-helix family member e40)
- BHLHE41 (basic helix-loop-helix family member e41)
- CRY1 (cryptochrome circadian regulator 1)
- CRY2 (cryptochrome circadian regulator 2)
- NRIP1 (nuclear receptor interacting protein 1)
- PER1 (period circadian regulator 1)
- RAI1 (retinoic acid induced 1)

Genes annotated directly: involved in, ISS (4):
RBM4B, CARTPT, NAMPT, MAGED1

Identifier: GO:0032922
Parent terms: is a circadian rhythm; is a regulation of gene expression
